Gene list: Absent T lymphocytes
Species: Homo sapiens
Database: Enrichr library Rare Diseases GeneRIF ARCHS4 Predictions
Set type: genes associated with a disease
Resource: https://www.ncbi.nlm.nih.gov/gene/about-generif

Genes (200):
ABTB1, ADAM8, ADCY7, ADGRE2, ADGRE5, AKNA, ALOX5, AOAH, AP5B1, APBB1IP, APOBR, ARAP1, ARHGAP25, ARHGAP27, ARHGAP30, ARHGAP4, ARHGAP45, ARHGAP9, ARHGEF1, ARPC1B, ARRB2, BCL3, BTN3A1, C5AR1, CASP4,
CCDC88B, CCR1, CD37, CD3E, CD4, CD48, CD53, CDC42SE1, CFP, CORO1A, CORO7, COTL1, CSF2RB, CSK, CTSS, CYBA, CYTH1, CYTH4, DEF6, DENND1C, DOCK2, DOCK8, DOK2, DOK3, DPEP2,
EFHD2, EHBP1L1, EHD1, ELF4, EVI2B, FERMT3, FGD3, FGR, FMNL1, FPR1, GBP2, GMIP, GNAI2, GPSM3, GRK2, GRK6, HCK, HCLS1, HLA-A, HLA-B, HLA-C, HLA-E, ICAM3, IKZF1, IL10RA,
IL16, IL17RA, IL4R, IL6R, IRF1, IRF9, ISG20, ITGAL, ITGAX, JAK3, JAML, KLF13, LAPTM5, LCP1, LCP2, LGALS9, LILRA6, LILRB1, LILRB2, LILRB3, LIMD2, LITAF, LRCH4, LRRC25, LSP1,
LYN, MAN2B1, MGAT1, MOB3A, MPEG1, MX2, MYD88, MYO1F, MYO1G, MYO9B, NADK, NBEAL2, NCF1, NCF1B, NCF1C, NCF2, NCF4, NCKAP1L, NFAM1, NFKB2, NINJ1, NLRC5, NOD2, OSCAR, PARP10,
PARVG, PIK3AP1, PIK3CD, PIK3R5, PILRA, PLCB2, PLEKHO2, PPM1M, PPP1R18, PRKCD, PSD4, PSTPIP1, PTAFR, PTK2B, PTPN6, PTPRC, RAC2, RASAL3, RASGRP2, RASSF5, RELB, RGS14, RHOG, RIN3, RIPOR2,
RNF149, RNF166, RNF19B, RPS6KA1, RUNX3, SASH3, SBNO2, SECTM1, SELPLG, SH3BP1, SHKBP1, SIGLEC9, SIPA1, SIRPB1, SLC15A3, SMAP2, SP110, SPI1, STAT6, STK10, STX11, STXBP2, SUN2, TAGAP, TAP1,
TBC1D10C, TBXAS1, TCIRG1, TGFB1, THEMIS2, TLR2, TLR8, TMC6, TMC8, TNFAIP2, TNFRSF14, TNFRSF1B, TNIP1, TRAF3IP3, TRIM22, TYK2, TYMP, UNC13D, UNC93B1, VASP, VAV1, VSIR, WAS, WIPF1, ZDHHC18
